Organism: Mus musculus
Source: MSigDB 2026.2.Mm, GO biological process

Members (12):
Bmp4 Bmp7 Col2a1 Ctnnb1 Hoxa11 Hoxc11 Hoxd11 Hyal1 Nog Osr1 Osr2 Shox2

Gene set: GOBP_EMBRYONIC_SKELETAL_JOINT_MORPHOGENESIS
embryonic skeletal joint morphogenesis
Exact source: GO:0060272
